Disease: autosomal recessive nonsyndromic hearing loss 1B
Species: Homo sapiens
Database: GenCC gene-disease validity submissions
Identifier: MONDO:0012977

Genes (1):
- GJB6 (gap junction protein beta 6): limited (autosomal recessive, Ambry Genetics); limited (autosomal recessive, Labcorp Genetics (formerly Invitae)) PMID:8663509 PMID:10471490; limited (autosomal recessive, G2P) PMID:11807148; strong (autosomal recessive, PanelApp Australia) PMID:11017065 PMID:11874494
